# MP:0011101 prenatal lethality, incomplete penetrance

Organism: Mus musculus
Source: Enrichr library MGI Mammalian Phenotype 2017
Set type: genes associated with a phenotype

Genes (293):
Fras1, Ddc, Cpb2, Tie1, Pax3, Brca2, Fgf8, Bicc1, Lmtk2, Aox4, Setd7, Sall4, Hnrnpa1, Sox10, Ncoa6, Epas1, Meg3, Lats1, Hif1a, Pkd1, Thbs1, Nfkbiz, Yy1, Cntn1, Spr,
Rb1, Kit, Phb1, Rhbdf1, Hs6st1, Atp7a, Mgrn1, Chga, Gopc, Col2a1, Notch2, Lbr, Jmjd6, Efnb3, Gcgr, Orai1, Tnip1, Twist1, Cyp26a1, Tbx3, Psap, Casp3, Patz1, Kcnn2, Ccdc47,
Trp53, Ptch1, Avil, Fkbp4, Tgif1, Hoxb4, Wwtr1, Phb2, Zfp42, Cycs, Prdm16, Mdm2, Ppard, Ube2a, Xrcc5, Apob, Ppia, Mmp14, Luzp1, Dll4, Atrx, Chtf18, Gata1, Fgfr1, Ache,
Sptb, Ubr2, Hba-x, Gtf2i, Lgr4, THUMPD3-AS1, Chm, Gdf1, Nr4a3, Sox2, Kdm6a, Hsf2, Msi2, Mgat2, Apex1, Hba, Celsr1, Apoh, Slc2a9, Dio3, Col4a2, Adgrg6, Syt5, Parp1, Kif1a,
Atxn2, Nell1, Zic3, Itpr1, Igf1, Terc, Ank3, Surf1, Gata6, Cdk2, Polb, Pds5b, Xist, Tead2, Stxbp3, Arl3, Lig4, Jam3, Shb, Gpd2, Rpl38, Wfs1, Bmp4, Mafg, Traf4,
Smad2, Bmpr2, Pdpk1, Eef1e1, Skil, Gja1, Casp9, Adcy7, Cux2, Add1, Pomc, Kmt5b, Tsix, Frem1, Por, Aebp1, Pds5a, Rec8, Spic, Procr, Myh10, Tshr, Rgma, Pdlim3, Pkhd1,
Nfatc3, Trp73, Cbfb, Csf2, Safb, Itpa, Ppp1r14c, Bcl2l1, Fn1, Hsf1, Cavin1, Nodal, Mbtps1, Ttn, Kcnk5, Pepd, Aqp1, Dag1, Smchd1, Spta1, Ccnd1, Kcnq5, Rbms1, Arnt, Spdef,
Angptl4, Vezf1, Map3k8, Hic2, Ctsd, Ctnnb1, Dido1, Atr, Asxl2, Rbm47, Atp2a2, Rxrb, Kcnq3, Nherf1, Cxcl14, Galnt1, Pten, Skor2, Aqp5, Kitl, Nmt1, Zfpm2, Vhl, Kcnq2, Plagl1,
Fasn, Dhx58, Ebp, Rad21, Pax6, Rgcc, Ptgir, Hat1, Magel2, Fign, Egfr, Vcam1, Pfn1, Hikeshi, Abca3, Cited2, Eif2ak3, Ppm1d, Porcn, Acadl, Itga7, Pinx1, Mep1b, Nr5a2, Cebpb,
Fbl, Tmco1, Dscam, Rtca, Cbl, Shc1, Wt1, Fubp1, Tex19.1, Gnptab, Crebbp, Tbk1, Bcl6, Tacc3, Sema3a, Tgfb1, Pgap1, Mtmr2, Tfap4, Psen1, Frem2, Supt20, Brca1, Shh, Lfng,
Pcsk1, S100a4, Aplnr, Srebf2, L1cam, Gnas, Mrtfa, Pnp, Pmm2, Lrp6, Gars1, Axin2, Mkks, Ank1, Hnf1a, Pth1r, Pros1, Nrp2, Twsg1, Wnt7a, Arhgef12, Tet1, Rasa3, Lpar4, Hdac1,
Dlx5, Gdf3, Ets1, Adrb1, Slc20a1, Mcoln3, Ifitm5, Dnmt1, Dbnl, Hdac2, Slc2a8, Tial1, Dhcr24, Rock2, Slc31a1, Wdtc1, E2f3, Dab1
